Organism: Homo sapiens
Source: Enrichr library Disease Signatures from GEO up 2014
Set type: genes differentially expressed in disease samples or models against controls
Resource: http://www.ncbi.nlm.nih.gov/geo/

Genes (300):
ACLY, ACOT13, ACTB, ACTG1, ADAM17, ADAM22, AKR1B1, ALDH7A1, ANAPC1, ANO2, ANXA7, ARL8B, ARMC10, ARMCX1, ARMCX2, ARPC5, ASCC1, ATG5, ATP5F1B, ATP5MG, ATP5MJ, ATP5MK, B3GNT9, BCKDHB, BEX3,
BORCS7, C12orf57, C15orf61, C18ORF21, C18orf32, C1orf50, CALM1, CAMK2D, CCNDBP1, CDH2, CDK11A, CDV3, CEP19, CFL1, CHCHD2, CHP1, CLPP, COA8, COP1, COX16, COX18, COX5A, COX6A1, COX7A2, COX7A2L,
CRK, CTTNBP2NL, CYTL1, DARS1, DBI, DCTN5, DDX59, DNAH9, DPY30, DST, EBPL, ECD, EEF1B2, EIF2B2, EIF4A1, EIF5A, EMC4, ENSA, ENTPD4, ERP29, EXOSC6, FAM161A, FAU, FBL, FBXW11,
FLVCR1-DT, FRAS1, FTH1, G3BP1, GAPDH, GCDH, GDE1, GDI2, GNG4, GNL3L, GNPDA1, GTF2F1, HINT1, HINT2, HSBP1, ILRUN, ITFG2, IWS1, JAM3, KDELR2, KLHL7, KPNA1, LDHB, LOC100129461, LSM6,
LSM7, LTAP1, LYAR, M6PR, MAGI2-AS2, MAGI3, MAIP1, MAP3K10, MAT2A, MAU2, MDK, MED21, MEIS2, METTL26, MIF4GD, MOB4, MRPL34, MRPL51, MRPS10, MRPS16, MRPS34, MSRB3, MT-CO1, MT-CO2, MT-ND2,
NAA10, NAA20, NDUFA12, NDUFAB1, NDUFAF2, NDUFB11, NDUFB9, NEU1, NFS1, NONO, NORAD, NPM1, NTHL1, NUFIP1, OLA1, OST4, PCBP1, PCIF1, PDAP1, PDCD6, PDCD6IP, PDF, PDHB, PFDN2, PFDN5,
PGAP6, PHB2, PHF5A, PIP4K2A, PIP4P1, PIR, PJA1, PLAAT3, PLPP1, PPAN, PPDPF, PPID, PPIF, PPP2R5A, PRAME, PRDX3, PRDX6, PRKAR2B, PSMA6, PSMA7, PSMB4, PTGES3, RAB1A, RAMAC, RCOR3,
RECK, RFT1, RGS5, ROMO1, RPL11, RPL12, RPL13A, RPL14, RPL19, RPL22, RPL23A, RPL24, RPL27, RPL29, RPL3, RPL30, RPL32, RPL34, RPL35, RPL36A, RPL39, RPL4, RPL41, RPL6, RPL7A,
RPL7L1, RPL8, RPL9, RPLP0, RPS10, RPS11, RPS13, RPS14P3, RPS16, RPS18, RPS20, RPS21, RPS25, RPS26, RPS29, RPS3, RPS3A, RPS5, RPS7, RPS8, RPSA, RTN1, RTN3, RYK, SEC11C,
SEC22B, SELENOK, SENP2, SEPTIN11, SET, SETD5, SKP1, SLC25A3, SLC25A5, SLC38A2, SLC9D1, SMARCC1, SMG1, SMUG1, SNAP47, SNHG16, SNHG5, SNHG6, SNRPD2, SNX3, SNX6, SPATA6L, SPCS1, SPTLC2, SRI,
SRP14, SRP19, SRP54, SRPK2, STAU1, STT3A, TAF12, TAF6L, TAF9, TATDN3, TCERG1, TFG, TIMMDC1, TLK1, TMA7, TMEM230, TMEM245, TMEM37, TMEM9, TOMM7, TOP3A, TOX3, TPT1, TRAK1, TRMT112,
TUBA1A, TUBB, TUBB2A, TXNL4A, UBA52, UBE2J1, UBE2N, UBFD1, UBL5, UFSP2, UQCRFS1, UQCRH, UQCRQ, UTP20, VDAC2, WNK1, YWHAE, YWHAG, ZBTB17, ZCRB1, ZFP28, ZFP91, ZNF791, ZNF816, ZSCAN12P1

Gene list: Nicotine addiction GSE11208
Study: GSE11208
